Organism: Homo sapiens
Source: Harmonizome dataset DisGeNET Gene-Disease Associations
Set type: disease
Association: gene-disease associations curated from genetic association studies
Measurement: genetic association by data aggregation from genome-wide association and other genetic association studies

Genes (10):
SOD2, ILK, SOD1, CASP9, NDRG2, BAD, HTRA2, ADORA1, CYCS, C3

Gene list: Brain Stem Ischemia, Transient
Link: https://www.disgenet.org/browser/0/1/0/C0751022
